microRNA set: CGGAUUC
Species: Gallus gallus
Database: miEAA, miRBase Seed family mature

microRNAs (1):
gga-miR-7452-3p
